Organism: Homo sapiens
Source: Enrichr library Rummagene transcription factors
Set type: gene sets mined from supplementary tables of open-access papers
Resource: https://rummagene.com/

Genes (32):
- BCL2L11 (BCL2 like 11)
- BRCA1 (BRCA1 DNA repair associated)
- CAMK2B (calcium/calmodulin dependent protein kinase II beta)
- CDC20 (cell division cycle 20)
- CDC25A (cell division cycle 25A)
- CDKAL1 (CDKAL1 threonylcarbamoyladenosine tRNA methylthiotransferase)
- CIRSR (corepressor of RBPJ and splicing regulator)
- CTSH (cathepsin H)
- CXCL5 (C-X-C motif chemokine ligand 5)
- CXCL6 (C-X-C motif chemokine ligand 6)
- DBT (dihydrolipoamide branched chain transacylase E2)
- ENG (endoglin)
- GPI (glucose-6-phosphate isomerase)
- HOXC10 (homeobox C10)
- HSPA8 (heat shock protein family A (Hsp70) member 8)
- IL6 (interleukin 6)
- ITGB3 (integrin subunit beta 3)
- KRT17 (keratin 17)
- METTL3 (methyltransferase 3, N6-adenosine-methyltransferase complex catalytic subunit)
- NLGN3 (neuroligin 3)
- OGFR (opioid growth factor receptor)
- SAP30 (Sin3A associated protein 30)
- SLC24A3 (solute carrier family 24 member 3)
- SPRR2A (small proline rich protein 2A)
- SPRR2B (small proline rich protein 2B)
- SPRR2D (small proline rich protein 2D)
- SPRR2E (small proline rich protein 2E)
- SPRR2F (small proline rich protein 2F)
- SPRR2G (small proline rich protein 2G)
- TAT (tyrosine aminotransferase)
- TWSG1 (twisted gastrulation BMP signaling modulator 1)
- XRCC6 (X-ray repair cross complementing 6)

Gene set: PMC7300082-41598 2020 66556 MOESM11 ESM.xlsx-Supplementary Table 10-SMAD3 SMAD3
Study: PMC7300082
